long-chain fatty acid transport
Mus musculus, Gene Ontology annotations

The directed movement of a long-chain fatty acid into, out of or within a cell, or between cells, by means of some agent such as a transporter or pore. A long-chain fatty acid has an aliphatic tail containing 13 to 22 carbons.

Identifier: GO:0015909
Parent terms: is a fatty acid transport
Child terms with annotated genes: carnitine shuttle (3); long-chain fatty acid import into peroxisome (4); long-chain fatty acid import into cell (13); arachidonate transport (25)
Aspect: biological process
Evidence codes: IBA biological aspect of ancestor; IDA direct assay; IEA electronic annotation; IMP mutant phenotype; ISO sequence orthology; TAS traceable author statement

Genes annotated directly (16):
- Cd36 (CD36 molecule): involved in, ISO; IEA
- Cpt2 (carnitine palmitoyltransferase 2): involved in, IEA
- Fabp2 (fatty acid binding protein 2, intestinal): involved in, ISO; IEA
- Fabp5 (fatty acid binding protein 5, epidermal): involved in, IEA
- Ucp2 (uncoupling protein 2 (mitochondrial, proton carrier)): involved in, IDA PMID:25127353
- Cpt1b (carnitine palmitoyltransferase 1b, muscle): acts upstream of or within, TAS PMID:8830050 | involved in, IBA; ISO; IEA
- Slc27a1 (solute carrier family 27 (fatty acid transporter), member 1): acts upstream of or within, IMP PMID:16611988 | involved in, IEA; ISO
- Slc27a4 (solute carrier family 27 (fatty acid transporter), member 4): acts upstream of or within, IMP (occurs in enterocyte; occurs in ileum) PMID:10518211; IMP (occurs in enterocyte; occurs in intestine) PMID:14512415 | involved in, IEA; ISO
- Pparg (peroxisome proliferator activated receptor gamma): acts upstream of or within, IMP (occurs in extraembryonic component) PMID:17463056; IMP (occurs in placenta) PMID:17463056
- Fabp1 (fatty acid binding protein 1, liver): acts upstream of or within, IMP (occurs in hepatocyte; occurs in nucleus) PMID:19285478 | involved in, ISO
- Fabp9 (fatty acid binding protein 9, testis): involved in, IBA
- Apoe (apolipoprotein E): involved in, IEA; ISO
- Mfsd2a (MFSD2 lysolipid transporter A, lysophospholipid): involved in, IMP (has input docosahexaenoic acid; occurs in camera-type eye; has input docosahexaenoic acid; occurs in brain) PMID:27008858
- Plin2 (perilipin 2): acts upstream of or within, IDA PMID:10358026
- Fabp3 (fatty acid binding protein 3, muscle and heart): involved in, IMP (occurs in heart) PMID:10224224; IDA (occurs in brain; has input arachidonic acid) PMID:15835924; IBA; ISO; 1 more
- Fabp4 (fatty acid binding protein 4, adipocyte): involved in, IDA PMID:12077340

Further genes annotated to more specific terms (39):
- Abcc1 (ATP-binding cassette, sub-family C member 1)
- Abcd1 (ATP-binding cassette, sub-family D member 1)
- Abcd2 (ATP-binding cassette, sub-family D member 2)
- Abcd3 (ATP-binding cassette, sub-family D member 3)
- Abcd4 (ATP-binding cassette, sub-family D member 4)
- Ace (angiotensin I converting enzyme)
- Acsl1 (acyl-CoA synthetase long-chain family member 1)
- Acsl3 (acyl-CoA synthetase long-chain family member 3)
- Anxa1 (annexin A1)
- Bdkrb2 (bradykinin receptor, beta 2)
- Drd2 (dopamine receptor D2)
- Drd3 (dopamine receptor D3)
- Drd4 (dopamine receptor D4)
- Kiss1r (KISS1 receptor)
- Lhcgr (luteinizing hormone/choriogonadotropin receptor)
- Nmb (neuromedin B)
- Nmur2 (neuromedin U receptor 2)
- Oc90 (otoconin 90)
- Pla2g10 (phospholipase A2, group X)
- Pla2g12a (phospholipase A2, group XIIA)
- Pla2g12b (phospholipase A2, group XIIB)
- Pla2g1b (phospholipase A2, group IB, pancreas)
- Pla2g2c (phospholipase A2, group IIC)
- Pla2g2d (phospholipase A2, group IID)
- Pla2g2e (phospholipase A2, group IIE)
- Pla2g2f (phospholipase A2, group IIF)
- Pla2g3 (phospholipase A2, group III)
- Pla2g4a (phospholipase A2, group IVA (cytosolic, calcium-dependent))
- Pla2g4f (phospholipase A2, group IVF)
- Pla2g5 (phospholipase A2, group V)
- Pnpla8 (patatin-like phospholipase domain containing 8)
- Proca1 (protein interacting with cyclin A1)
- Rps6kb1 (ribosomal protein S6 kinase B1)
- Slc25a20 (solute carrier family 25 (mitochondrial carnitine/acylcarnitine translocase), member 20)
- Slc27a2 (solute carrier family 27 (fatty acid transporter), member 2)
- Slc27a5 (solute carrier family 27 (fatty acid transporter), member 5)
- Slc27a6 (solute carrier family 27 (fatty acid transporter), member 6)
- Slc2a1 (solute carrier family 2 (facilitated glucose transporter), member 1)
- Spx (spexin hormone)
